Farber lipogranulomatosis
Mus musculus, Rat Genome Database disease ontology annotations

A lipid storage disease that is characterized by abnormalities in swallowing, cognition, joint function, and central nervous system due to a deficiency in the enzyme ceramidase that results in sphingolipids deposition.

Identifier: DOID:0050464
Synonyms: AC deficiency; acid ceramidase deficiencies; acid ceramidase deficiency; ceramidase deficiencies; Ceramidase Deficiency; Farber's Disease
Parent terms: is a sphingolipidosis; is a lipid storage disease
Evidence codes: IAGP association of genotype and phenotype; ISO sequence orthology

Genes annotated directly (2):
- Asah1 (N-acylsphingosine amidohydrolase 1): IAGP from MouseDO; ISO from CTD; ISO from OMIM; 1 more
- Sod2 (superoxide dismutase 2, mitochondrial): ISO from CTD PMID:10428046
